Organism: Homo sapiens
Source: Human Phenotype Ontology gene annotations

Genes with this phenotype in their diseases (222):
- AARS1: Non-specific early-onset epileptic encephalopathy (ORPHA:442835, occasional)
- ACTL6B: Non-specific early-onset epileptic encephalopathy (ORPHA:442835, occasional)
- ADSS1: Adenylosuccinate synthetase-like 1-related distal myopathy (ORPHA:482601, very frequent)
- AIFM1: X-linked hereditary sensory and autonomic neuropathy with hearing loss (OMIM:300614, 7/16)
- ALDH4A1: Hyperprolinemia type 2 (ORPHA:79101, frequent)
- ALMS1: Severe early-childhood-onset retinal dystrophy (ORPHA:364055, occasional)
- AP2M1 (adaptor related protein complex 2 subunit mu 1): Epilepsy with myoclonic-atonic seizures (ORPHA:1942, very rare)
- AP3B2: Non-specific early-onset epileptic encephalopathy (ORPHA:442835, occasional)
- AQP4 (aquaporin 4): Megalencephalic leukoencephalopathy with subcortical cysts (ORPHA:2478, frequent)
- ASPNAT: N-acetylaspartate deficiency (OMIM:614063)
- ATP1A2: Non-specific early-onset epileptic encephalopathy (ORPHA:442835, occasional)
- ATP1A3: dystonia 12 (OMIM:128235); Non-specific early-onset epileptic encephalopathy (ORPHA:442835, occasional)
- ATP2B3: X-linked non progressive cerebellar ataxia (ORPHA:314978, frequent); X-linked progressive cerebellar ataxia (OMIM:302500, 2/2)
- ATP6AP2: X-linked intellectual disability, Hedera type (ORPHA:93952, frequent)
- ATP6V1A: Non-specific early-onset epileptic encephalopathy (ORPHA:442835, occasional)
- ATP7A: X-linked distal spinal muscular atrophy type 3 (OMIM:300489)
- ATXN10: Spinocerebellar ataxia type 10 (ORPHA:98761, frequent)
- ATXN2 (ataxin 2): spinocerebellar ataxia type 2 (OMIM:183090, 2/3)
- ATXN8: Spinocerebellar ataxia type 8 (ORPHA:98760, frequent)
- ATXN8OS (ATXN8 opposite strand lncRNA): Spinocerebellar ataxia type 8 (ORPHA:98760, frequent)
- BCL11B: intellectual developmental disorder with speech delay, dysmorphic facies, and t-cell abnormalities (OMIM:618092, 1/12)
- BSCL2 (BSCL2 lipid droplet biogenesis associated, seipin): Distal hereditary motor neuropathy type 5 (ORPHA:139536, frequent)
- CABP4: Severe early-childhood-onset retinal dystrophy (ORPHA:364055, occasional)
- CACNA1A: Non-specific early-onset epileptic encephalopathy (ORPHA:442835, occasional); Spinocerebellar ataxia type 6 (ORPHA:98758, very frequent)
- CACNA1B: Non-specific early-onset epileptic encephalopathy (ORPHA:442835, occasional)
- CACNA1G: Spinocerebellar ataxia type 42 (ORPHA:458803, very frequent); spinocerebellar ataxia type 42 (OMIM:616795, 19/25)
- CACNA2D1: Non-specific early-onset epileptic encephalopathy (ORPHA:442835, occasional)
- CAMTA1: Non-progressive cerebellar ataxia with intellectual disability (ORPHA:314647, frequent); cerebellar dysfunction with variable cognitive and behavioral abnormalities (OMIM:614756, 12/14)
- CAPRIN1: neurodegeneration, childhood-onset, with cerebellar ataxia and cognitive decline (OMIM:620636, 2/2)
- CASK: X-linked intellectual disability, Najm type (ORPHA:163937, occasional)
- CBS: classic homocystinuria (OMIM:236200, 3/3)
- CCDC88C (coiled-coil and HOOK domain protein 88C): spinocerebellar ataxia type 40 (OMIM:616053); Spinocerebellar ataxia type 40 (ORPHA:423275, frequent)
- CDK19: Non-specific early-onset epileptic encephalopathy (ORPHA:442835, occasional)
- CELF2: Non-specific early-onset epileptic encephalopathy (ORPHA:442835, occasional)
- CEP104: autosomal recessive intellectual developmental disorder 77 (OMIM:619988, 1/1)
- CHD2: Epilepsy with myoclonic-atonic seizures (ORPHA:1942, very rare)
- CHD3: Snijders Blok-Campeau syndrome (OMIM:618205, 5/35)
- CIZ1: Adult-onset cervical dystonia, DYT23 type (ORPHA:420492, frequent)
- CLCN4 (Cl-/H+ antiporter 4): CLCN4-related X-linked intellectual disability syndrome (ORPHA:485350, very rare)
- CLN8: Northern epilepsy (ORPHA:1947, frequent)
- CLTC: Non-specific early-onset epileptic encephalopathy (ORPHA:442835, occasional)
- CMPK2: Bilateral striopallidodentate calcinosis (ORPHA:1980, occasional)
- CNKSR2: Non-specific early-onset epileptic encephalopathy (ORPHA:442835, occasional)
- CRAT: neurodegeneration with brain iron accumulation 8 (OMIM:617917, 1/1)
- CREBBP: Rubinstein-Taybi syndrome due to CREBBP mutations (OMIM:180849)
- CWF19L1: autosomal recessive spinocerebellar ataxia 17 (OMIM:616127, 3/3); Autosomal recessive cerebellar ataxia due to CWF19L1 deficiency (ORPHA:453521, frequent)
- CYFIP2: Non-specific early-onset epileptic encephalopathy (ORPHA:442835, occasional)
- CYP2U1: hereditary spastic paraplegia 56 (OMIM:615030, 2/7); Autosomal recessive spastic paraplegia type 56 (ORPHA:320411, frequent)
- DAB1: spinocerebellar ataxia type 37 (OMIM:615945, 9/30)
- DAG1: Alpha-dystroglycan-related limb-girdle muscular dystrophy R16 (ORPHA:280333, frequent); autosomal recessive limb-girdle muscular dystrophy type 2P (OMIM:613818, 1/1)
- DALRD3: Non-specific early-onset epileptic encephalopathy (ORPHA:442835, occasional)
- DARS2: Leukoencephalopathy with brain stem and spinal cord involvement-high lactate syndrome (ORPHA:137898, frequent)
- DCC: gaze palsy, familial horizontal, with progressive scoliosis, 2 (OMIM:617542, 1/4)
- DDHD1: Autosomal recessive spastic paraplegia type 28 (ORPHA:101008, frequent)
- DEAF1 (DEAF1 transcription factor): Intellectual disability-epilepsy-extrapyramidal syndrome (ORPHA:468620, occasional)
- DEPDC5: Non-specific early-onset epileptic encephalopathy (ORPHA:442835, occasional)
- DHDDS: Non-specific early-onset epileptic encephalopathy (ORPHA:442835, occasional)
- DHPS: neurodevelopmental disorder with seizures and speech and walking impairment (OMIM:618480)
- DHX16: neuromuscular disease and ocular or auditory anomalies with or without seizures (OMIM:618733, 1/4)
- DNM1: Non-specific early-onset epileptic encephalopathy (ORPHA:442835, occasional)
- DOCK3: neurodevelopmental disorder with impaired intellectual development, hypotonia, and ataxia (OMIM:618292, 1/2)
- DPM3: DPM3-congenital disorder of glycosylation (OMIM:612937, 1/1)
- EBF3 (EBF transcription factor 3): Distal deletion 10q syndrome (ORPHA:96148, occasional)
- EEF1A2: Non-specific early-onset epileptic encephalopathy (ORPHA:442835, occasional); developmental and epileptic encephalopathy, 33 (OMIM:616409, 1/1)
- EIF2B1 (eukaryotic translation initiation factor 2B subunit alpha): leukoencephalopathy with vanishing white matter 1 (OMIM:603896)
- EIF2B2: leukoencephalopathy with vanishing white matter 2 (OMIM:620312, 1/1)
- EIF2B4: leukoencephalopathy with vanishing white matter 4 (OMIM:620314, 1/2)
- ELFN1: Dursun-Ozgul neurodevelopmental syndrome (OMIM:621344, 2/6)
- EP300: Rubinstein-Taybi syndrome due to CREBBP mutations (OMIM:180849)
- ERCC6: Cockayne syndrome type 3 (ORPHA:90324, frequent)
- ERCC8: Cockayne syndrome type 3 (ORPHA:90324, frequent)
- EXT2: seizures-scoliosis-macrocephaly syndrome (OMIM:616682, 1/3)
- FBXO28 (F-box protein 28): Non-specific early-onset epileptic encephalopathy (ORPHA:442835, occasional)
- FDXR: multiple mitochondrial dysfunctions syndrome 9B (OMIM:620887, 1/1)
- FGD4: Charcot-Marie-Tooth disease type 4H (OMIM:609311, 6/6)
- FGF12: Non-specific early-onset epileptic encephalopathy (ORPHA:442835, occasional)
- FOXG1 (forkhead box G1): Non-specific early-onset epileptic encephalopathy (ORPHA:442835, occasional)
- FZR1 (fizzy and cell division cycle 20 related 1): Non-specific early-onset epileptic encephalopathy (ORPHA:442835, occasional)
- GABBR2: Non-specific early-onset epileptic encephalopathy (ORPHA:442835, occasional)
- GABRA2 (gamma-aminobutyric acid type A receptor subunit alpha2): Non-specific early-onset epileptic encephalopathy (ORPHA:442835, occasional)
- GABRA5: Non-specific early-onset epileptic encephalopathy (ORPHA:442835, occasional)
- GABRB2: Non-specific early-onset epileptic encephalopathy (ORPHA:442835, occasional)
- GABRG2: Non-specific early-onset epileptic encephalopathy (ORPHA:442835, occasional)
- GAN: Giant axonal neuropathy (ORPHA:643, frequent)
- GARS1: Distal hereditary motor neuropathy type 5 (ORPHA:139536, frequent)
- GDAP1: Autosomal recessive Charcot-Marie-Tooth disease with hoarseness (ORPHA:101097, frequent); Charcot-Marie-Tooth disease type 4A (ORPHA:99948, frequent)
- GJB1: X-linked progressive cerebellar ataxia (ORPHA:1175, frequent)
- GLRX5: Childhood-onset spasticity with hyperglycinemia (ORPHA:401866, frequent)
- GPRC5B: Megalencephalic leukoencephalopathy with subcortical cysts (ORPHA:2478, frequent)
- GRIN2D: Non-specific early-onset epileptic encephalopathy (ORPHA:442835, occasional)
- GTF3C3: neurodevelopmental disorder with dysmorphic facies, brain anomalies, and seizures (OMIM:621201, 2/4)
- HACE1: Spastic paraplegia-severe developmental delay-epilepsy syndrome (ORPHA:464282, frequent)
- HCN1: Non-specific early-onset epileptic encephalopathy (ORPHA:442835, occasional)
- HEPACAM: Megalencephalic leukoencephalopathy with subcortical cysts (ORPHA:2478, frequent)
- HERC2: developmental delay with autism spectrum disorder and gait instability (OMIM:615516, 6/7)
- HMBS: LEUKOENCEPHALOPATHY, PORPHYRIA-RELATED (OMIM:620711, 1/1)
- HPDL (4-hydroxyphenylpyruvate dioxygenase like): spastic paraplegia 83, autosomal recessive (OMIM:619027, 5/5)
- HTT: Lopes-Maciel-Rodan syndrome (OMIM:617435)
- JAM2: Bilateral striopallidodentate calcinosis (ORPHA:1980, occasional)
- JKAMP: neurodevelopmental disorder with seizures and impaired intellectual and language development (OMIM:621533, 1/1)
- KCNA2: Non-specific early-onset epileptic encephalopathy (ORPHA:442835, occasional)
- KCNB1: Non-specific early-onset epileptic encephalopathy (ORPHA:442835, occasional)
- KCNC2: Non-specific early-onset epileptic encephalopathy (ORPHA:442835, occasional)
- KCNH5: Non-specific early-onset epileptic encephalopathy (ORPHA:442835, occasional)
- KCNJ13: Severe early-childhood-onset retinal dystrophy (ORPHA:364055, occasional)
- KCNQ5: intellectual developmental disorder, autosomal dominant 46 (OMIM:617601, 2/4)
- KDM5B (lysine demethylase 5B): intellectual developmental disorder, autosomal recessive 65 (OMIM:618109)
- KIF1A: Autosomal spastic paraplegia type 30 (ORPHA:101010, very frequent)
- KIF1C (kinesin family member 1C): Autosomal spastic paraplegia type 58 (ORPHA:397946, occasional)
- KPNA3: spastic paraplegia 88, autosomal dominant (OMIM:620106, 2/2)
- LCA5: Severe early-childhood-onset retinal dystrophy (ORPHA:364055, occasional)
- LRAT: Severe early-childhood-onset retinal dystrophy (ORPHA:364055, occasional)
- LRRC7: autosomal dominant intellectual developmental disorder 77 (OMIM:621415, 1/1)
- MAPT: Progressive supranuclear palsy-pure akinesia with gait freezing syndrome (ORPHA:240094, very frequent)
- MAST1: mega-corpus-callosum syndrome with cerebellar hypoplasia and cortical malformations (OMIM:618273, 1/3)
- MATR3: Vocal cord and pharyngeal distal myopathy (ORPHA:600, frequent)
- MCM3AP: peripheral neuropathy, autosomal recessive, with or without impaired intellectual development (OMIM:618124)
- MDGA2: Non-specific early-onset epileptic encephalopathy (ORPHA:442835, occasional)
- MGAT2: MGAT2-congenital disorder of glycosylation (OMIM:212066)
- MLC1: Megalencephalic leukoencephalopathy with subcortical cysts (ORPHA:2478, frequent)
- MME: Charcot-Marie-Tooth disease axonal type 2T (OMIM:617017, 10/10); Spinocerebellar ataxia type 43 (ORPHA:497764, frequent)
- MPV17: mitochondrial DNA depletion syndrome 6 (hepatocerebral type) (OMIM:256810, 1/1)
- MPZ: Roussy-Lévy syndrome (ORPHA:3115, frequent)
- MRE11 (MRE11 double strand break repair nuclease): ataxia-telangiectasia-like disorder 1 (OMIM:604391, 2/2)
- MTFMT: combined oxidative phosphorylation defect type 15 (OMIM:614947)
- MYORG: Bilateral striopallidodentate calcinosis (ORPHA:1980, occasional)
- NAA60: Bilateral striopallidodentate calcinosis (ORPHA:1980, occasional)
- NDRG1: Charcot-Marie-Tooth disease type 4D (OMIM:601455, 1/2); Charcot-Marie-Tooth disease type 4D (ORPHA:99950, frequent)
- NDUFA1: mitochondrial complex I deficiency, nuclear type 12 (OMIM:301020, 1/3)
- NECAP1: Non-specific early-onset epileptic encephalopathy (ORPHA:442835, occasional)
- NEFL: Charcot-Marie-Tooth disease type 1F (ORPHA:101085, frequent)
- NEXMIF: Epilepsy with myoclonic-atonic seizures (ORPHA:1942, very rare)
- NF2: Full NF2-related schwannomatosis (ORPHA:637, occasional)
- NTRK2: Non-specific early-onset epileptic encephalopathy (ORPHA:442835, occasional)
- NUDT2: intellectual developmental disorder with or without peripheral neuropathy (OMIM:619844, 2/2)
- NUS1: Non-specific early-onset epileptic encephalopathy (ORPHA:442835, occasional)
- OGDH: oxoglutaricaciduria (OMIM:203740, 1/2)
- OPA1: Behr syndrome (OMIM:210000, 1/4)
- OPA3: Autosomal dominant optic atrophy and cataract (ORPHA:67036, frequent)
- OTX2: Severe early-childhood-onset retinal dystrophy (ORPHA:364055, occasional)
- PACS1: Schuurs-Hoeijmakers syndrome (ORPHA:329224, occasional)
- PACS2: Non-specific early-onset epileptic encephalopathy (ORPHA:442835, occasional)
- PAK1: intellectual developmental disorder with macrocephaly, seizures, and speech delay (OMIM:618158)
- PARS2: Non-specific early-onset epileptic encephalopathy (ORPHA:442835, occasional)
- PCNA: ataxia-telangiectasia-like disorder 2 (OMIM:615919, 4/4)
- PDE10A: Infantile-onset generalized dyskinesia with orofacial involvement (ORPHA:494526, frequent); infantile-onset generalized dyskinesia with orofacial involvement (OMIM:616921)
- PDGFB: Bilateral striopallidodentate calcinosis (ORPHA:1980, occasional)
- PDGFRB: Bilateral striopallidodentate calcinosis (ORPHA:1980, occasional)
- PDHX: pyruvate dehydrogenase E3-binding protein deficiency (OMIM:245349)
- PEX1: peroxisome biogenesis disorder 1A (Zellweger) (OMIM:214100, 1/2)
- PEX10: peroxisome biogenesis disorder 6B (OMIM:614871, 1/1)
- PEX16: peroxisome biogenesis disorder 8B (OMIM:614877, 1/4)
- PEX2: peroxisome biogenesis disorder 5B (OMIM:614867)
- PITRM1: spinocerebellar ataxia, autosomal recessive 30 (OMIM:619405, 1/4)
- PLA2G6: PLA2G6-related neurodegeneration, infantile-onset (ORPHA:35069, frequent); neurodegeneration with brain iron accumulation 2A (OMIM:256600)
- PMP22: Roussy-Lévy syndrome (ORPHA:3115, frequent); Acute inflammatory demyelinating polyradiculoneuropathy (ORPHA:98916, frequent)
- PMPCA: autosomal recessive spinocerebellar ataxia 2 (OMIM:213200)
- PNPLA6: Oliver-McFarlane syndrome (OMIM:275400, 1/1)
- PNPO: Pyridoxamine-5-phosphate deficiency-developmental and epileptic encephalopathy (ORPHA:79096, frequent); pyridoxal phosphate-responsive seizures (OMIM:610090)
- POU4F1: Non-progressive cerebellar ataxia with intellectual disability (ORPHA:314647, frequent)
- PPP2R2B: Spinocerebellar ataxia type 12 (ORPHA:98762, occasional)
- PPP2R5D: Houge-Janssens syndrome type 1 (ORPHA:457279, frequent)
- PPP3CA (protein phosphatase 3 catalytic subunit alpha): developmental and epileptic encephalopathy 91 (OMIM:617711); Non-specific early-onset epileptic encephalopathy (ORPHA:442835, occasional)
- PRKRA (protein activator of interferon induced protein kinase EIF2AK2): Dystonia 16 (ORPHA:210571, frequent)
- PRNP: kuru (OMIM:245300); Huntington disease-like 1 (OMIM:603218)
- PRPH2: Severe early-childhood-onset retinal dystrophy (ORPHA:364055, occasional)
- QRICH1: Ververi-Brady syndrome 1 (OMIM:617982, 1/3)
- RAB3A (RAB3A, member RAS oncogene family): Spinocerebellar ataxia 52 (OMIM:621535, 10/10)
- REEP1: Distal hereditary motor neuropathy type 5 (ORPHA:139536, frequent)
- RNASEH1: progressive external ophthalmoplegia with mitochondrial DNA deletions, autosomal recessive 2 (OMIM:616479, 4/4)
- RNU2-2: developmental and epileptic encephalopathy 119 (OMIM:621304, 1/1)
- RNU4-2: neurodevelopmental disorder with hypotonia, brain anomalies, distinctive facies, and absent language (OMIM:620851, 6/50)
- RPE65 (retinoid isomerohydrolase RPE65): Severe early-childhood-onset retinal dystrophy (ORPHA:364055, occasional)
- RRP12: Bilateral striopallidodentate calcinosis (ORPHA:1980, occasional)
- RUBCN: autosomal recessive spinocerebellar ataxia 15 (OMIM:615705, 2/2)
- RUSC2: intellectual developmental disorder, autosomal recessive 61 (OMIM:617773, 1/3)
- SACS (sacsin molecular chaperone): Autosomal recessive spastic ataxia of Charlevoix-Saguenay (ORPHA:98, frequent)
- SAMD9L: ataxia-pancytopenia syndrome (OMIM:159550); spinocerebellar ataxia 49 (OMIM:619806); Ataxia-pancytopenia syndrome (ORPHA:2585, very frequent)
- SCARB2: action myoclonus-renal failure syndrome (OMIM:254900, 1/2)
- SCN1A: Non-specific early-onset epileptic encephalopathy (ORPHA:442835, occasional); Epilepsy with myoclonic-atonic seizures (ORPHA:1942, very rare)
- SCN3A: Non-specific early-onset epileptic encephalopathy (ORPHA:442835, occasional)
- SCN8A: Non-specific early-onset epileptic encephalopathy (ORPHA:442835, occasional)
- SDHA: neurodegeneration with ataxia and late-onset optic atrophy (OMIM:619259, 2/2)
- SGCA (sarcoglycan alpha): autosomal recessive limb-girdle muscular dystrophy type 2D (OMIM:608099)
- SHANK3: Phelan-McDermid syndrome (OMIM:606232, frequent)
- SLC13A5: Non-specific early-onset epileptic encephalopathy (ORPHA:442835, occasional)
- SLC1A2: Non-specific early-onset epileptic encephalopathy (ORPHA:442835, occasional)
- SLC20A2: Bilateral striopallidodentate calcinosis (ORPHA:1980, occasional)
- SLC2A1: Epilepsy with myoclonic-atonic seizures (ORPHA:1942, very rare)
- SLC38A3 (solute carrier family 38 member 3): Non-specific early-onset epileptic encephalopathy (ORPHA:442835, occasional)
- SLC6A1: Epilepsy with myoclonic-atonic seizures (ORPHA:1942, very rare)
- SLITRK2: intellectual developmental disorder, X-linked 111 (OMIM:301107, 4/6)
- SMS: X-linked intellectual disability, Snyder type (ORPHA:3063, frequent)
- SNUPN: muscular dystrophy, limb-girdle, autosomal recessive 29 (OMIM:620793, 7/7)
- SPATA7: Severe early-childhood-onset retinal dystrophy (ORPHA:364055, occasional)
- SPTAN1: neuronopathy, distal hereditary motor, autosomal dominant 11 (OMIM:620528, 2/2)
- SPTBN2: autosomal recessive spinocerebellar ataxia 14 (OMIM:615386, 3/3)
- STAG2: Mullegama-Klein-Martinez syndrome (OMIM:301022)
- STUB1: autosomal recessive spinocerebellar ataxia 16 (OMIM:615768); Autosomal recessive cerebellar ataxia due to STUB1 deficiency (ORPHA:412057, frequent)
- SUCLG1: Fatal infantile lactic acidosis with methylmalonic aciduria (ORPHA:17, occasional)
- SYNGAP1: Non-specific early-onset epileptic encephalopathy (ORPHA:442835, occasional); Epilepsy with myoclonic-atonic seizures (ORPHA:1942, very rare)
- SYNJ1: Non-specific early-onset epileptic encephalopathy (ORPHA:442835, occasional)
- SYT14: Autosomal recessive cerebellar ataxia-psychomotor delay syndrome (ORPHA:284271, frequent)
- SZT2: Non-specific early-onset epileptic encephalopathy (ORPHA:442835, occasional)
- TPI1: triosephosphate isomerase deficiency (OMIM:615512)
- TPP1: autosomal recessive spinocerebellar ataxia 7 (OMIM:609270, 1/1)
- TRAK1: Non-specific early-onset epileptic encephalopathy (ORPHA:442835, occasional)
- TRPC3: spinocerebellar ataxia type 41 (OMIM:616410, 1/1)
- UBA5 (ubiquitin like modifier activating enzyme 5): Non-specific early-onset epileptic encephalopathy (ORPHA:442835, occasional)
- UFSP2: Non-specific early-onset epileptic encephalopathy (ORPHA:442835, occasional)
- UGGT1: Congenital disorder of glycosylation, type IICC (OMIM:621381, 1/5)
- VAC14: striatonigral degeneration, childhood-onset (OMIM:617054, 2/2)
- VPS13D: Autosomal recessive cerebellar ataxia-movement disorder syndrome (ORPHA:95434, frequent)
- VPS41: Autosomal recessive cerebellar ataxia-movement disorder syndrome (ORPHA:95434, frequent)
- VWA3B (von Willebrand factor A domain containing 3B): spinocerebellar ataxia, autosomal recessive 22 (OMIM:616948)
- WARS1: neurodevelopmental disorder with microcephaly and speech delay, with or without brain abnormalities (OMIM:620317, 1/4)
- WLS: Zaki syndrome (OMIM:619648, 1/10)
- XPR1: Bilateral striopallidodentate calcinosis (ORPHA:1980, occasional)
- XRCC1: spinocerebellar ataxia, autosomal recessive 26 (OMIM:617633, 1/1)
- XYLT2: spondylo-ocular syndrome (OMIM:605822, 1/2)
- YWHAG: Non-specific early-onset epileptic encephalopathy (ORPHA:442835, occasional)
- ZSWIM6: neurodevelopmental disorder with movement abnormalities, abnormal gait, and autistic features (OMIM:617865, 6/6)

Genes in whose patients this phenotype was looked for and not seen (1):
- CAMK2A (calcium/calmodulin dependent protein kinase II alpha): intellectual developmental disorder, autosomal dominant 53 (OMIM:617798, 0/14)

Further genes annotated to more specific terms (1):
- RNF170 (ring finger protein 170)

Phenotype: Unsteady gait
Identifier: HP:0002317
Synonyms: Gait instability; Unsteady walk
Parent terms: is a Gait disturbance
Child terms with annotated genes: Gait instability, worse in the dark (1)
